Organism: Homo sapiens
Source: RegNetwork

Targets (23):
BRD3 PAFAH1B3 H4C16 BTBD2 AGR2 RPLP1 H2BC21 FTH1 HAP1 BRD2 RIF1 DVL1 NEFL BARD1 H2AC16 E2F3 BHLHE40 H3-4 PTPN13 SERPINB9 LAMA4 PSMD11 HNRNPUL1

Regulator: BRD7 (bromodomain containing 7)
